Organism: Rattus norvegicus
Source: Alliance of Genome Resources disease annotations
Evidence codes: IEA electronic annotation

Associated genes (1):
- Slc39a13 (solute carrier family 39 member 13): implicated via orthology, IEA based on SLC39A13 (Hsa)

Disease: Ehlers-Danlos syndrome spondylodysplastic type 3
An Ehlers-Danlos syndrome that has material basis in homozygous mutation in the zinc transporter gene SLC39A13 on chromosome 11p11 and that is characterized by short stature, hyperelastic skin and hypermobile joints, protuberant eyes with bluish sclerae, finely wrinkled palms, and characteristic radiologic features.
Identifier: DOID:0080739
Synonyms: EHLERS-DANLOS SYNDROME, SPONDYLOCHEIRODYSPLASTIC TYPE; SCD-EDS; SCDEDS; SLC39A13-RELATED CONDITION; spondylocheirodysplasia, Ehlers-Danlos syndrome-like
Parent terms: is a Ehlers-Danlos syndrome; is a osteochondrodysplasia
